Organism: Bos taurus
Source: Gene Ontology annotations
Aspect: molecular function
Evidence codes: IBA biological aspect of ancestor; IEA electronic annotation

Genes annotated directly (2):
- PRPF8 (pre-mRNA processing factor 8): enables, IEA
- EFTUD2 (elongation factor Tu GTP binding domain containing 2): enables, IBA

GO term: U5 snRNA binding
Binding to a U5 small nuclear RNA (U5 snRNA).
Identifier: GO:0030623
Parent terms: is a snRNA binding
